# DB3

Organism: Caenorhabditis elegans
Source: WormBase anatomy annotations

Ventral cord motor neurons, innervate dorsal muscles

Genes expressed here (21):
- ace-2 (Carboxylic ester hydrolase): WBPaper00049020
- acr-2 (Acetylcholine receptor subunit beta-type acr-2): WBPaper00060815 | enriched, WBPaper00061340; WBPaper00061651; WBPaper00066550
- acr-5 (Acetylcholine receptor subunit alpha-type acr-5): WBPaper00060815
- ceh-6 (Homeobox protein ceh-6): WBPaper00040986 | enriched, WBPaper00061340
- cfi-1 (AT-rich interactive domain-containing protein cfi-1): WBPaper00051453 | enriched, WBPaper00066550
- cho-1 (High-affinity choline transporter 1): WBPaper00049020 | enriched, WBPaper00061651
- cnd-1 (Neurogenic differentiation factor 1): WBPaper00059932
- crim-1 (Cysteine-rich motor neuron 1 protein;Cysteine-rich motor neuron 1 protein-like): WBPaper00031016
- dbl-1 (Protein dbl-1): WBPaper00003401
- exc-7 (RRM domain-containing protein): WBPaper00058767 | enriched, WBPaper00061340; WBPaper00061651
- flp-3 (TPLGTMRF-amide): WBPaper00060815
- lin-39 (Homeobox protein lin-39): WBPaper00059042; WBPaper00060123; WBPaper00062521 | enriched, WBPaper00061340; WBPaper00066550
- lin-41 (Protein lin-41): WBPaper00061922
- ptl-1 (Microtubule-associated protein): WBPaper00032203
- unc-129 (BMP-like protein unc-129): WBPaper00003139; WBPaper00051453 | enriched, WBPaper00061651; WBPaper00066550 | uncertain, WBPaper00041192
- unc-130 (Forkhead box protein unc-130): WBPaper00040986 | enriched, WBPaper00061340
- unc-17 (Vesicular acetylcholine transporter unc-17): WBPaper00049020 | enriched, WBPaper00061340; WBPaper00061651; WBPaper00066550
- unc-3 (Transcription factor unc-3): WBPaper00059042 | enriched, WBPaper00061340; WBPaper00061651
- unc-62 (Homeobox protein unc-62): WBPaper00060123 | enriched, WBPaper00061340; WBPaper00061651
- unc-8 (Degenerin unc-8): WBPaper00060815 | enriched, WBPaper00061340; WBPaper00066550
- vab-7 (Homeobox protein vab-7): WBPaper00005153; WBPaper00060123 | enriched, WBPaper00061340; WBPaper00061651

Genes expressed here: WBPaper00060123 | enriched, WBPaper00061340 (4):
- ceh-44 (Homeobox protein cut-like ceh-44)
- ceh-48 (One cut domain family member)
- ceh-20 (Homeobox protein ceh-20)
- ceh-13 (Homeobox protein ceh-13)

Genes expressed here: WBPaper00060123 (15):
ceh-100, ceh-18, ceh-21, ceh-30, ceh-38, ceh-39, ceh-41, ceh-58, ceh-74, ceh-82, ceh-88, ceh-89, nsy-7, vab-3, zfh-2

Genes expressed here: enriched, WBPaper00061340 (347):
C42D4.18, srxa-1, F18A11.5, F11C1.7, Y64G10A.7, K05G3.1, F55C10.5, fbxa-152, arl-1, F34D10.3, lon-2, gtnt-3, C01H6.3, K09F6.13, T05F1.11, cnnm-3, uev-1, K08C9.5, F32D1.3, Y116F11A.6, F16B3.3, ptp-3, F46H5.3, ZC449.4, C39D10.11,
atf-2, add-1, C54G4.5, lbp-1, C17H11.5, T25B9.3, anoh-2, F54F7.8, asp-9, F38G1.3, tbc-7, pes-7, let-23, unc-79, ZK938.1, Y25C1A.2, F15G9.5, madf-11, atat-2, hint-3, C14A11.6, tig-2, F31D4.8, F32D8.8, nssp-57,
Y47A7.2, F11E6.10, C45B2.6, frpr-16, hlh-2, M176.5, gpa-7, gly-2, F22F1.2, tent-5, C31H5.5, C16C10.1, Y54G2A.11, B0198.3, mpz-1, C05E11.3, prdx-2, ZK813.4, pxn-1, cest-19, frm-3, sago-1, unc-40, pitr-4, gtnt-49,
nmtn-1, unc-24, lron-11, hbl-1, syd-1, his-37, dma-1, M03E7.1, egl-1, ccdc-149, C48B4.3, F08G12.5, W01C8.5, T10B10.4, K08F11.1, hum-5, mab-20, axl-1, Y17D7C.1, mex-3, cysl-1, bkip-1, lin-14, ora-1, nssp-84,
ndx-1, C50F4.6, ttr-6, unc-10, mcp-1, rimb-1, Y47G6A.31, M60.7, F47B8.3, sdn-1, pigx-1, oxy-5, C49C3.8, E02A10.3, ZC21.10, F11F1.1, C32B5.18, K10G4.5, C38D4.7, ttbk-3, rab-6.1, jac-1, unc-46, egl-21, unc-25,
F15G9.6, gbb-1, attf-4, T07D10.1, unc-75, W09G12.9, hlh-14, srw-73, twk-46, C56E6.2, F46G11.4, kca-1, EGAP4.1, fbxb-37, magu-3, F42A9.9, del-1, phac-1, hot-2, fbxc-48, unc-58, C17H11.6, arrd-17, F07C6.4, ZC581.10,
nlp-57, fbxa-167, him-4, C50E3.6, unc-4, cla-1, lron-9, gtnt-48, lin-5, unc-71, Y17D7C.6, vab-2, syd-9, F46C5.2, unc-26, Y45F3A.1, rab-37, acr-9, twk-13, gpa-9, cpg-4, lbp-3, F15G9.1, apm-3, F29B9.12,
C44C10.5, abhd-14, mec-7, arrd-13, F59B2.8, zmp-5, F56F10.2, his-35, cah-6, msh-5, F01G4.4, arrd-28, unc-6, prkl-1, ric-19, F53B1.3, nep-21, iglr-1, F38B6.6, Y106G6G.2, acr-14, lgc-47, rpy-1, F41H10.1, Y105C5A.1268,
bar-1, bam-2, seb-3, unc-14, cutl-3, T25F10.3, Y34D9A.8, C03A3.1, Y72A10A.1, sad-1, Y73B6BL.27, cwn-1, eyg-1, srab-13, F11C1.10, Y67A10A.3, C24H12.1, Y57G11C.22, mig-13, jkk-1, ipla-7, F59B2.9, mab-5, K10B4.1, ilys-4,
adr-1, F02A9.7, T08D10.5, C17E4.10, C18D4.6, glb-15, mec-9, ugt-50, abts-3, T14G11.1, Y106G6G.4, elt-1, arrd-18, cdk-5, Y39B6A.7, nhx-5, F15D4.4, iglr-3, Y49E10.16, mcu-1, cpsf-3, Y54E10BL.3, mab-9, pct-1, sto-2,
glr-5, F52B10.3, F09G8.5, his-41, pacs-1, lgc-30, twk-17, lgc-37, hot-8, F48E3.6, T05B11.7, ZK673.11, K03B8.6, Y73F8A.5, Y41C4A.12, unc-5, C17H12.10, egl-46, F28E10.1, F21A9.2, F38B2.4, R02F2.1, fbxb-78, dgn-1, tmem-132,
F16B4.7, ttyh-1, tppp-1, hlh-13, tag-68, mnr-1, eak-3, C56G2.5, unc-38, pde-4, sbt-1, lin-1, hinf-1, asp-4, gpd-4, eak-6, kin-1, F28F9.2, spe-47, pal-1, aqp-8, pqn-22, C56G2.4, T27E4.1, npr-2,
sulp-8, K01A2.4, gpa-8, F54F12.2, R05D3.9, calf-1, F32D8.15, oig-1, W08A12.3, blos-8, sqt-2, max-1, Y66C5A.1, fbxb-77, frm-10, Y54G2A.26, R12B2.8, oma-2, ncx-5, hda-11, T25D10.4, F59F5.5, mps-2, cpg-8, vti-1,
F39B2.3, R02D5.1, smp-1, nlf-1, F10C2.3, rpm-1, C03H5.6, Y67H2A.10, F14F7.5, T04F8.9, C09F5.3, stg-2, ZK721.3, far-2, fbxb-95, lgc-46, F07A5.4, col-90, Y51H4A.1, pgp-10, arrd-6, Y47H10A.4

Genes expressed here: enriched, WBPaper00061340; WBPaper00061651 (90):
acc-4, acr-12, agr-1, arrd-26, C08G9.1, C24A3.2, C29H12.6, cdka-1, cle-1, clip-1, cls-3, cpx-1, cutl-15, F08G5.3, F11C1.4, F32B4.5, F32B5.7, F54E4.4, F57B7.2, flp-11, flp-18, frm-1, frm-8, frpr-13, gab-1,
gcy-28, goa-1, gopc-1, gpc-2, gpr-158, H14E04.2, hecw-1, hlh-17, hlh-32, hmg-11, jip-1, K01A11.1, K07C11.7, K09F6.10, K09F6.9, lec-3, lfi-1, lgc-31, lgc-33, lim-9, mihp-1, nssp-12, nssp-20, nssp-60, nssp-78,
oig-5, pfk-1.1, rab-3, rhgf-1, ric-4, sax-7, snn-1, sod-4, sphr-1, T01C1.4, T10B5.4, T28D9.1, tba-1, tpan-1, tsp-7, twk-29, twk-48, twk-49, twk-7, unc-1, unc-104, unc-115, unc-13, unc-18, unc-69,
unc-76, unc-77, unc-80, unc-9, W05H12.1, Y119C1B.3, Y53F4B.12, Y53F4B.51, Y54E2A.10, Y55B1BR.6, zag-1, ZC155.2, ZK1067.4, ZK757.2, ZK792.7

Genes expressed here: enriched, WBPaper00061340; WBPaper00066550 (42):
- nssp-70 (Protein sleepless)
- unc-2 (Voltage-dependent calcium channel type A subunit alpha-1)
- tol-1 (TIR domain-containing protein)
- gar-3 (Muscarinic acetylcholine receptor gar-3)
- C44H4.6 (Protein kinase domain-containing protein)
- ccb-2 (SH3 domain-containing protein)
- calm-1 (EF-hand domain-containing protein)
- T14B4.8 (ANAPC4_WD40 domain-containing protein;DPPIV_N domain-containing protein)
- cdh-1 (Cadherin domain-containing protein)
- cest-26 (Carboxylic ester hydrolase)
- H35B03.1 (START domain-containing protein)
- nlp-15 (Neuropeptide-Like Protein)
- vab-23 (C4H2-type domain-containing protein)
- twk-39 (Potassium channel domain-containing protein)
- B0563.18 (Transposase)
- H43I07.4 (uncharacterized protein)
- rbm-25 (PWI domain-containing protein;RRM domain-containing protein)
- pghm-1 (putative peptidylglycine alpha-hydroxylating monooxygenase 1)
- aex-3 (MAP kinase-activating death domain protein)
- snt-4 (C2 domain-containing protein)
- pgal-1 (putative peptidyl-alpha-hydroxyglycine alpha-amidating lyase pgal-1)
- sng-1 (Synaptogyrin homolog 1)
- AH9.6 (uncharacterized protein)
- Y97E10C.1 (uncharacterized protein)
- cutl-19 (Cuticlin-like protein 19)
- cha-1 (Choline O-acetyltransferase)
- kpc-1 (Furin-like protease kpc-1)
- dmsr-5 (G-protein coupled receptors family 1 profile domain-containing protein)
- nrsn-1 (uncharacterized protein)
- F26F12.3 (IBR domain-containing protein)
- T23F2.3 (UPF0057 membrane protein T23F2.3)
- far-1 (Fatty-acid and retinol-binding protein 1)
- C26D10.6 (G protein)
- C11H1.7 (DUF3456 domain-containing protein)
- F36H9.7 (UPAR/Ly6 domain-containing protein)
- ncs-3 (EF-hand domain-containing protein)
- feh-1 (Amyloid beta A4 precursor protein-binding family B member 2-like;Protein Fe65 homolog)
- glb-22 (GLOBIN domain-containing protein;Globin domain-containing protein)
- tlp-1 (Zinc finger protein tlp-1)
- ida-1 (Receptor-type tyrosine-protein phosphatase-like ida-1)
- hot-1 (Homolog of Odr-2 (Two))
- dmsr-4 (G-protein coupled receptors family 1 profile domain-containing protein)

Genes expressed here: enriched, WBPaper00061340; WBPaper00061651; WBPaper00066550 (33):
ben-1 C06E7.2 C13A2.12 F02A9.1 F08D12.12 F08F3.1 F43C9.2 F45E1.1 F47D12.3 gbb-2 jnk-1 K09E4.4 lron-14 madd-4 mfsd-6 mig-1 msa-1 nanp-1 nlp-21 nlp-9 nrx-1 snt-1 sto-6 T19C4.5 tag-180
ttbk-7 twk-30 twk-43 unc-41 W02C12.2 ZC581.3 ztf-26 zyx-1

Genes expressed here: enriched, WBPaper00061651 (117):
acly-1, aldo-1, anc-1, aqp-7, arrd-22, blos-2, C30E1.9, C45G9.8, C53C7.5, cah-3, cal-2, cap-2, chdp-1, clp-1, cmd-1, cnb-1, cpd-2, dhs-17, din-1, dmsr-7, drap-1, enol-1, F07H5.5, F19C6.2, F38B6.17,
F38B6.2, F40A3.4, F54G2.1, F55C12.4, fat-1, flp-9, ftt-2, gdi-1, glb-18, gpd-2, gsa-1, H06I04.6, H11E01.3, hex-1, hil-2, hil-3, his-24, his-71, his-72, hmg-1.1, ipgm-1, K09F6.15, kin-2, ldh-1, lep-5,
lgc-57, lin-15A, lin-15B, lin-42, linc-7, lntl-1, marc-5, mdh-1, mdt-26, mec-12, MTCE.7, mtch-1, mtq-2, mvk-1, myrf-1, ncs-2, ND4, ND6, npr-37, nsf-1, oaz-1, odr-2, par-1, pcca-1, pccb-1,
pck-1, pgk-1, ppk-2, R01H2.7, R05C11.4, R107.5, rgef-1, rho-1, rig-3, rig-6, rilp-1, rpl-37.2, rplp-0, soap-1, soem-1, spc-1, spk-1, ssu-2, T04C9.1, T24F1.4, tag-89, tbb-2, tmc-1, tos-1, tpi-1,
twf-2, twk-35, txt-13, ubh-1, unc-44, unc-64, unc-70, unc-82, vab-8, vdac-1, VM106R.1, W05B5.1, Y39E4B.6, Y43F8B.2, zig-1, zig-8, zip-2

Genes expressed here: enriched, WBPaper00061651; WBPaper00066550 (22):
- C02B10.3 (EGF-like domain-containing protein C02B10.3)
- DH11.5 (C2 domain-containing protein)
- dmsr-2 (G-protein coupled receptors family 1 profile domain-containing protein)
- eat-6 (Sodium/potassium-transporting ATPase subunit alpha)
- F35A5.8 (BAR domain-containing protein;SH3 domain-containing GRB2-like protein B1)
- F52A8.3 (uncharacterized protein)
- gar-2 (G-protein coupled receptors family 1 profile domain-containing protein;Muscarinic acetylcholine receptor gar-2)
- gpb-1 (Guanine nucleotide-binding protein subunit beta-1;WD_REPEATS_REGION domain-containing protein)
- hot-6 (Protein quiver)
- hsp-70 (Heat shock protein 70)
- lron-3 (LRRCT domain-containing protein)
- M03F8.6 (Neur_chan_LBD domain-containing protein)
- mca-3 (Calcium-transporting ATPase)
- nlp-71 (Neuropeptide-Like Protein)
- snb-1 (Synaptobrevin-1)
- sup-1 (Protein SUP-1)
- syg-2 (Nephrin;Synaptogenesis protein syg-2)
- T28D6.5 (CUB domain-containing protein)
- tba-2 (Tubulin alpha-2 chain)
- unc-54 (Myosin-4)
- Y46H3C.7 (uncharacterized protein)
- ZK622.5 (Cadherin domain-containing protein)

Genes expressed here: enriched, WBPaper00066550 (99):
aakg-2, acr-17, aqp-2, B0361.4, bug-1, C01G5.25, C09G1.4, C09G5.13, C14A11.5, C15H9.9, C18A11.1, C35B1.2, C47E8.3, cal-5, cal-8, ccep-135, clec-184, clh-2, dop-3, dpy-22, drn-1, E01G4.3, egl-10, egl-3, ercc-1,
F08G5.19, F11D5.1, F13E9.11, F14B6.2, F32B5.2, F32B5.6, F35H12.1, F36G3.2, F43G6.4, F49E2.5, F58E6.11, F58H1.5, fbxc-41, frpr-19, gcy-12, gem-4, glb-7, gnrr-4, hmg-1.2, hsp-25, hsp-90, istr-1, K02A2.5, K09F5.6, kcc-2,
kvs-1, kvs-2, lec-2, lelo-2, let-756, lgc-49, lin-2, linc-76, mec-1, nca-2, ncam-1, ndnf-1, pak-1, peli-1, pha-1, pll-1, poml-2, pqn-52, prk-1, pugs-6, R04E5.8, R07G3.8, rfc-1, rfip-1, slo-2,
somi-1, sym-3, T03G6.3, T05H10.8, T13H5.1, T20B3.14, T23G4.2, trhr-1, tsp-9, twk-18, twk-40, ubc-1, unc-68, vab-9, W02B8.1, wnk-1, Y46D2A.1, Y53F4B.45, zig-10, ZK1320.13, ZK381.44, ZK622.4, zmp-4, ztf-14

Identifier: WBbt:0004844
Parent terms: is a DB neuron; is a ventral cord neuron
